Organism: Homo sapiens
Source: miEAA, miRTarBase mature

microRNAs (25):
hsa-miR-4709-3p, hsa-miR-877-3p, hsa-miR-1276, hsa-miR-30b-5p, hsa-miR-23b-3p, hsa-miR-873-5p, hsa-miR-320c, hsa-miR-3662, hsa-miR-548e-5p, hsa-miR-320a-3p, hsa-miR-583, hsa-miR-320d, hsa-miR-3679-5p, hsa-miR-550b-3p, hsa-miR-16-5p, hsa-miR-4311, hsa-miR-15a-5p, hsa-miR-4429, hsa-miR-1-3p, hsa-miR-1185-5p, hsa-miR-3145-3p, hsa-miR-4724-5p, hsa-miR-320b, hsa-miR-5189-3p, hsa-miR-590-3p

microRNA set: PNN
